Gene set: Cardiac pacemaker in situ
Species: Homo sapiens
Database: Enrichr library PheWeb 2019
Set type: genes mapped to variants associated with a trait
Resource: http://pheweb.sph.umich.edu/

Genes (18):
SNX7, FGF12, TMPRSS15, IFI35, SOX1, CNTN3, SLC6A11, TSPAN5, GUCY1A2, RPL27, ERMN, FIGN, GALNT5, FOXA2, MBOAT1, MED4, YEATS2, PLPPR5
